MP_SINGLE_KIDNEY
Mus musculus, MSigDB 2026.2.Mm, Mammalian Phenotype Ontology

presence of only one of the paired organs responsible for urine secretion

Exact source: MP:0003604

Members (63):
Zmym2, Acvr2b, Babam1, Pds5a, Grem1, Amer1, Frem1, Hoxc10, Dnai3, Dcaf15, Pbx1, Krt33b, Timp2, Dact1, Sall1, Fras1, Lamc1, Pnkp, Rere, Kif26b, Itga8, Dlg1, Vstm2a, Ism1, Cdh3,
Son, Ptpn14, Grip1, Bmp4, Rspo2, Fbxw15, Rfk, Osr1, Gen1, Frem2, Ctnnbip1, Gdf11, Sall4, Clnk, Garin1b, Zc3h8, Npnt, Maz, Arhgap35, Gli3, Notum, Edc3, Ret, Fmn1, Ilk,
Eya1, Spink13, Nmt1, Gdnf, Tbx6, Bag6, Lin7c, Btbd1, Pax2, Ncf1, Rnf223, Tyr, Lrp4
